SLC30A9 (Homo sapiens): relations recorded in curated interaction databases

SLC30A9 interacts with AARS2 (BioGRID) [PMID 34079125]; ACAD9 (BioGRID) [PMID 32877691]; ACBD5 (BioGRID) [PMID 34079125]; AIFM1 (BioGRID) [PMID 33961781]; AKAP1 (BioGRID) [PMID 34079125]; APOO (BioGRID) [PMID 32877691]; AQP3 (BioGRID) [PMID 33961781]; ARF6 (BioGRID) [PMID 34079125]; ASGR2 (BioGRID) [PMID 33961781]; ASPH (BioGRID) [PMID 33961781]; AUH (BioGRID) [PMID 32877691]; BCAP31 (BioGRID) [PMID 34079125]; BTNL9 (BioGRID) [PMID 33961781]; C1QBP (BioGRID) [PMID 32877691]; C3orf52 (BioGRID) [PMID 33961781]; C8orf82 (BioGRID) [PMID 32877691]; CCDC90B (BioGRID) [PMID 32877691]; CD7 (BioGRID) [PMID 33961781]; CD70 (BioGRID) [PMID 33961781]; CHCHD1 (BioGRID) [PMID 32877691]; CHST8 (BioGRID) [PMID 33961781]; CLEC4E (BioGRID) [PMID 33961781]; CLPP (BioGRID) [PMID 32628020]; COMTD1 (BioGRID) [PMID 33961781]; COPS5 (BioGRID) [PMID 26186194].
SLC30A9 interacts with COX15 (BioGRID) [PMID 32877691]; COX4I1 (BioGRID) [PMID 33961781, 34079125]; COX5A (IntAct/BioGRID) [PMID 28514442, 33961781]; COX8A (BioGRID) [PMID 34079125]; CS (BioGRID) [PMID 32877691, 34079125]; CTNNB1 (BioGRID) [PMID 36055981]; DHX15 (BioGRID) [PMID 22939629]; DNAJA3 (BioGRID) [PMID 33957083]; DNAJC15 (BioGRID) [PMID 33957083]; DNAJC19 (BioGRID) [PMID 33957083]; DNAJC28 (BioGRID) [PMID 33957083]; DNAJC30 (BioGRID) [PMID 33957083]; DNAJC4 (BioGRID) [PMID 33957083]; EGLN3 (BioGRID) [PMID 26972000]; ELAVL1 (BioGRID) [PMID 19322201]; ELOVL5 (BioGRID) [PMID 34079125]; ERGIC1 (BioGRID) [PMID 34079125]; ERGIC3 (IntAct/BioGRID) [PMID 26186194, 28514442, 33961781]; ESR1 (HPRD) [PMID 15988012]; F2RL1 (BioGRID) [PMID 33961781]; FASTKD5 (BioGRID) [PMID 32877691]; FKBP8 (BioGRID) [PMID 32877691]; GATD3 (BioGRID) [PMID 32877691]; GFM1 (BioGRID) [PMID 32877691]; GFM2 (BioGRID) [PMID 32877691].
SLC30A9 interacts with GJD3 (BioGRID) [PMID 34079125]; GLE1 (BioGRID) [PMID 29395067]; GPR45 (BioGRID) [PMID 33961781]; GRSF1 (BioGRID) [PMID 29395067]; HERC2 (BioGRID) [PMID 25476789]; HINT2 (BioGRID) [PMID 32877691]; HLA-C (BioGRID) [PMID 33961781]; HLA-DMB (BioGRID) [PMID 33961781]; HLA-DQA1 (BioGRID) [PMID 26186194, 28514442, 33961781]; HNF4A (BIND) [PMID 14988562]; HSCB (BioGRID) [PMID 33957083]; HSD17B11 (BioGRID) [PMID 34079125]; HSD3B7 (BioGRID) [PMID 34079125]; HSPA9 (BioGRID) [PMID 33957083]; HTRA2 (IntAct/BioGRID) [PMID 31617661]; IMMP1L (IntAct/BioGRID) [PMID 31617661]; IMMP2L (IntAct/BioGRID) [PMID 31617661]; INS (BioGRID) [PMID 32457219]; KCTD9 (BioGRID) [PMID 36055981]; KLRD1 (BioGRID) [PMID 33961781]; LACTB (IntAct/BioGRID) [PMID 31617661]; LAMP2 (BioGRID) [PMID 34079125]; LAMP3 (BioGRID) [PMID 34079125]; LDLRAD1 (BioGRID) [PMID 33961781]; LMAN1 (BioGRID) [PMID 34079125].
SLC30A9 interacts with LMBR1L (BioGRID) [PMID 31073040]; LONP1 (BioGRID) [PMID 32877691]; LRPPRC (BioGRID/HPRD) [PMID 11827465, 32877691]; LYZL2 (BioGRID) [PMID 33961781]; MAMDC4 (BioGRID) [PMID 33961781]; MARCHF5 (BioGRID) [PMID 32877691]; MCU (BioGRID) [PMID 32877691]; MCUB (BioGRID) [PMID 32877691]; MCUR1 (BioGRID) [PMID 32877691]; MDH2 (BioGRID) [PMID 32877691]; METTL17 (BioGRID) [PMID 32877691]; MRPL11 (BioGRID) [PMID 32877691]; MRPS12 (BioGRID) [PMID 32877691]; MRPS26 (BioGRID) [PMID 32877691]; MRRF (BioGRID) [PMID 32877691]; MTCH1 (BioGRID) [PMID 32877691]; MTERF3 (BioGRID) [PMID 32877691]; MTG2 (BioGRID) [PMID 32877691]; MTIF2 (BioGRID) [PMID 32877691]; MTIF3 (BioGRID) [PMID 32877691]; MTNAP1 (BioGRID) [PMID 32877691]; MTRES1 (BioGRID) [PMID 27499296, 32877691]; MTRF1 (BioGRID) [PMID 32877691]; MTRFR (BioGRID) [PMID 32877691]; NCOA2 (HPRD) [PMID 15988012].
SLC30A9 interacts with NUF2 (BioGRID) [PMID 33961781]; OCIAD1 (BioGRID) [PMID 32877691]; OMA1 (IntAct/BioGRID) [PMID 31617661]; OTULINL (BioGRID) [PMID 31056421]; P2RY6 (IntAct/BioGRID) [PMID 30833792]; PARL (IntAct/BioGRID) [PMID 31617661]; PDHA1 (BioGRID) [PMID 34079125]; PHB2 (BioGRID) [PMID 34079125]; PLEKHA4 (BioGRID) [PMID 31091453]; PMPCA (BioGRID) [PMID 32877691]; PMPCB (BioGRID) [PMID 32877691]; PXMP2 (BioGRID) [PMID 34079125]; RAB2A (BioGRID) [PMID 34079125]; RAB5C (BioGRID) [PMID 34079125]; RAMP2 (BioGRID) [PMID 33961781]; RHOA (BioGRID) [PMID 31871319]; RHOG (BioGRID) [PMID 31871319]; RMND1 (BioGRID) [PMID 32877691]; RNF31 (BioGRID) [PMID 27545878]; RNF4 (BioGRID) [PMID 29180619]; RPN1 (BioGRID) [PMID 32788342]; RPN2 (BioGRID) [PMID 34079125]; RPUSD3 (BioGRID) [PMID 32877691]; SEC61B (BioGRID) [PMID 32788342]; SFXN1 (BioGRID) [PMID 34079125].
SLC30A9 interacts with SLC22A18 (BioGRID) [PMID 33961781]; SLC25A46 (BioGRID) [PMID 32877691]; SLC25A51 (BioGRID) [PMID 32877691]; SLIRP (BioGRID) [PMID 32877691]; SMPD2 (BioGRID) [PMID 33961781]; SPDEF (BioGRID) [PMID 26186194, 33961781]; SSBP1 (BioGRID) [PMID 32877691]; ST7 (BioGRID) [PMID 29395067]; SURF1 (BioGRID) [PMID 32877691]; TACO1 (BioGRID) [PMID 32877691]; TAF11 (BIND) [PMID 9695952]; TBC1D15 (IntAct/BioGRID) [PMID 28514442, 33961781]; TBRG4 (BioGRID) [PMID 32877691]; TMEM70 (BioGRID) [PMID 32877691]; TNFSF8 (BioGRID) [PMID 33961781]; TRAP1 (BioGRID) [PMID 34079125]; TRIM67 (BioGRID) [PMID 36215168]; TRUB2 (BioGRID) [PMID 32877691]; TSFM (BioGRID) [PMID 32877691]; TSPAN15 (BioGRID) [PMID 33961781]; TUFM (BioGRID) [PMID 32877691]; UNC93B1 (IntAct/BioGRID) [PMID 30833792]; UXT (HPRD) [PMID 12762840]; VNN2 (IntAct/BioGRID) [PMID 28514442, 33961781]; VSIG4 (BioGRID) [PMID 26186194, 33961781].